neurodevelopmental disorder with microcephaly, seizures, and brain atrophy
Homo sapiens, GenCC gene-disease validity submissions

Identifier: MONDO:0033662

Genes (1):
- EXOC8 (exocyst complex component 8): limited (autosomal recessive, Ambry Genetics); strong (autosomal recessive, Labcorp Genetics (formerly Invitae)) PMID:27626380 PMID:32103185; moderate (autosomal recessive, LiferaOmics) PMID:27626380 PMID:32103185
